# NONHSAG017525

Organism: Homo sapiens
Source: miEAA, NPInter mature

microRNAs (4):
hsa-miR-199a-5p, hsa-miR-199b-5p, hsa-miR-382-5p, hsa-miR-876-5p
